GO term: positive regulation of phagosome maturation
Species: Rattus norvegicus
Database: Gene Ontology annotations
Description: Any process that activates or increases the frequency, rate or extent of phagosome maturation.
Identifier: GO:1905164
Synonyms: up regulation of phagosome maturation; up-regulation of phagosome maturation; upregulation of phagosome maturation
Parent terms: is a positive regulation of organelle organization; is a regulation of phagosome maturation
Regulates: positively regulates phagosome maturation
Aspect: biological process
Evidence codes: ISO sequence orthology; ISS sequence or structural similarity

Genes annotated directly (1):
- Pla2g5 (phospholipase A2, group V): involved in, ISS; ISO
